microRNA set: C8orf44-SGK3
Species: Homo sapiens
Database: miEAA, miRTarBase mature

microRNAs (22):
- hsa-miR-2681-5p
- hsa-miR-3155a
- hsa-miR-3155b
- hsa-miR-3663-5p
- hsa-miR-378a-5p
- hsa-miR-4716-5p
- hsa-miR-4768-5p
- hsa-miR-4781-3p
- hsa-miR-484
- hsa-miR-5003-3p
- hsa-miR-515-5p
- hsa-miR-519d-5p
- hsa-miR-519e-5p
- hsa-miR-5587-5p
- hsa-miR-5695
- hsa-miR-6131
- hsa-miR-6801-5p
- hsa-miR-6809-3p
- hsa-miR-6833-3p
- hsa-miR-6843-3p
- hsa-miR-6848-3p
- hsa-miR-708-3p
